Embryonic Stem cell:Germ
Homo sapiens, Enrichr library CellMarker Augmented 2021

Set type: marker genes of a cell type
Resource: http://biocc.hrbmu.edu.cn/CellMarker/

Genes (12):
ITGA6, FZD5, FUT4, CDH1, ITGB1, TNFRSF8, ABCG2, PODXL, CD24, PROM1, CD9, CCR4
